# mitochondrial complex IV deficiency, nuclear-type

Organism: Homo sapiens
Source: GenCC gene-disease validity submissions

Genes (1):
- COX16 (cytochrome c oxidase assembly factor COX16): supportive (autosomal recessive, Orphanet) PMID:33169484

Identifier: MONDO:0033885
